GO term: regulation of cell population proliferation
Species: Mus musculus
Database: Gene Ontology annotations
Description: Any process that modulates the frequency, rate or extent of cell proliferation.
Identifier: GO:0042127
Parent terms: is a regulation of cellular process
Regulates: regulates cell population proliferation
Child terms with annotated genes: regulation of growth plate cartilage chondrocyte proliferation (3); positive regulation of cell population proliferation (1079); negative regulation of cell population proliferation (751); regulation of mesenchymal cell proliferation (46); regulation of skeletal muscle cell proliferation (16); regulation of osteoblast proliferation (28); regulation of fibroblast proliferation (113); regulation of smooth muscle cell proliferation (198); regulation of epithelial cell proliferation (396); regulation of cardiac muscle cell proliferation (55); regulation of glial cell proliferation (53); regulation of cell proliferation involved in embryonic placenta development (2); regulation of cell proliferation involved in tissue homeostasis (1); regulation of cell proliferation involved in kidney morphogenesis (1); regulation of fat cell proliferation (12); regulation of leukocyte proliferation (274); regulation of hair follicle cell proliferation (2); regulation of cell proliferation in bone marrow (12); regulation of stem cell proliferation (60); regulation of glomerular mesangial cell proliferation (13); regulation of chorionic trophoblast cell proliferation (4); regulation of trophectodermal cell proliferation (1); regulation of germ cell proliferation (8); regulation of mammary stem cell proliferation (1); regulation of cell proliferation involved in heart morphogenesis (17); regulation of neural precursor cell proliferation (125); regulation of myoblast proliferation (19)
Aspect: biological process
Further genes annotated only to more specific terms: 1591
Evidence codes: IBA biological aspect of ancestor; IDA direct assay; IEA electronic annotation; IGI genetic interaction; IMP mutant phenotype; ISO sequence orthology; ISS sequence or structural similarity; NAS non-traceable author statement

Genes annotated directly (136):
- Abl1 (Abl proto-oncogene 1, non-receptor tyrosine kinase): acts upstream of or within, IGI with Trp53 PMID:10805805
- Adam33 (a disintegrin and metallopeptidase domain 33): involved in, NAS PMID:12110844
- Alk (anaplastic lymphoma kinase): acts upstream of or within, IMP PMID:17487225 | involved in, IBA
- Ambn (ameloblastin): involved in, IMP (occurs in periodontal ligament) PMID:16674693
- Amelx (amelogenin, X-linked): involved in, IMP (occurs in periodontal ligament) PMID:16674693
- Anxa1 (annexin A1): acts upstream of or within, IMP PMID:12553880
- Apobec1 (apolipoprotein B mRNA editing enzyme, catalytic polypeptide 1): acts upstream of or within, IGI with Apc (occurs in small intestine) PMID:17875695
- Arx (aristaless related homeobox): acts upstream of or within, IMP (occurs in forebrain; regulates cell population proliferation) PMID:12379852
- Ascl1 (achaete-scute family bHLH transcription factor 1): acts upstream of or within, IDA (occurs in sympathetic nervous system) PMID:19793887
- B4galt1 (UDP-Gal:betaGlcNAc beta 1,4- galactosyltransferase, polypeptide 1): acts upstream of or within, IMP PMID:7641815
- Bcl6 (B cell leukemia/lymphoma 6): acts upstream of or within, IMP (regulates cell population proliferation) PMID:15240675 | involved in, IBA
- Bid (BH3 interacting domain death agonist): acts upstream of or within, IMP (occurs in liver; regulates cell population proliferation) PMID:15855651; IMP (regulates cell population proliferation) PMID:15855651
- Birc6 (baculoviral IAP repeat-containing 6): acts upstream of or within, IMP (occurs in extraembryonic component) PMID:15485903 | involved in, IEA
- Braf (B-Raf proto-oncogene, serine/threonine kinase): acts upstream of or within, IGI with Stat3 PMID:22891351
- Cadm4 (cell adhesion molecule 4): involved in, IMP (occurs in endothelial cell) PMID:25893857; IEA; ISO
- Ccdc88a (coiled coil domain containing 88A): involved in, IMP PMID:15753085
- Ccnd3 (cyclin D3): acts upstream of or within, IMP PMID:23109711
- Cdca7 (cell division cycle associated 7): acts upstream of or within, ISO
- Cdk4 (cyclin dependent kinase 4): acts upstream of or within, IMP (regulates cell population proliferation) PMID:12917627
- Cebpa (CCAAT/enhancer binding protein alpha): acts upstream of or within, IMP PMID:17021047
- Cela1 (chymotrypsin-like elastase family, member 1): acts upstream of or within, IMP PMID:17222338
- Cfdp1 (craniofacial development protein 1): acts upstream of or within, IDA PMID:12153613
- Chek1 (checkpoint kinase 1): acts upstream of or within, IMP PMID:21737879
- Chst11 (carbohydrate sulfotransferase 11): acts upstream of or within, IMP (occurs in tibia) PMID:16079159
- Cib1 (calcium and integrin binding 1): involved in, ISS; ISO
- Cnn2 (calponin 2): acts upstream of or within, IMP (regulates cell population proliferation) PMID:18617524
- Csf2 (colony stimulating factor 2 (granulocyte-macrophage)): acts upstream of or within, IGI with Nf1 (regulates cell population proliferation) PMID:10678181
- Ctnna1 (catenin alpha 1): acts upstream of or within, IGI with Apc (occurs in intestine) PMID:17989230
- Ctnnb1 (catenin beta 1): acts upstream of or within, IDA PMID:12235125; IMP (occurs in primordial germ cell of gonad; regulates cell population proliferation) PMID:17055474; IMP (occurs in genital tubercle; regulates cell population proliferation) PMID:18635608
- Dbh (dopamine beta hydroxylase): acts upstream of or within, IMP (occurs in carotid artery; regulates cell population proliferation) PMID:15849236
- Dhcr7 (7-dehydrocholesterol reductase): acts upstream of or within, IMP (occurs in lung) PMID:15005800
- Dnmt1 (DNA methyltransferase 1): acts upstream of or within, IGI with Pla2g2a (occurs in intestine) PMID:10919675; IGI with Apc (occurs in intestine) PMID:10919675
- Dusp22 (dual specificity phosphatase 22): acts upstream of or within, IMP (regulates cell population proliferation) PMID:12138158
- E2f4 (E2F transcription factor 4): acts upstream of or within, IDA PMID:10779331
- Egfr (epidermal growth factor receptor): acts upstream of or within, IGI with Apc (occurs in intestine) PMID:11818567
- Egln3 (egl-9 family hypoxia-inducible factor 3): involved in, IMP PMID:18332118; ISO
- Emilin1 (elastin microfibril interfacer 1): involved in, IMP PMID:21949412
- Eps15 (EGFR pathway substrate 15): involved in, ISO; IEA
- Esr2 (estrogen receptor 2 (beta)): acts upstream of or within, IMP (occurs in skin) PMID:9697695; IMP (occurs in prostate gland) PMID:9697695; IMP (occurs in intestine mucosa) PMID:9697695 | involved in, IEA
- Ezh2 (enhancer of zeste 2 polycomb repressive complex 2 subunit): acts upstream of or within, IMP PMID:19303854
- Fa2h (fatty acid 2-hydroxylase): acts upstream of or within, IMP (regulates cell population proliferation) PMID:21628453
- Fanca (Fanconi anemia, complementation group A): acts upstream of or within, IMP (occurs in primordial germ cell of gonad; regulates cell population proliferation) PMID:12913077
- Fancl (Fanconi anemia, complementation group L): acts upstream of or within, IMP PMID:12417526
- Fgfr1 (fibroblast growth factor receptor 1): acts upstream of or within, IMP (occurs in cochlea; regulates cell population proliferation) PMID:12194867 | involved in, ISO
- Fgfr2 (fibroblast growth factor receptor 2): acts upstream of or within, IMP (occurs in bone; regulates cell population proliferation) PMID:12756187
- Foxm1 (forkhead box M1): acts upstream of or within, IMP (occurs in liver; regulates cell population proliferation) PMID:15531365
- Foxo1 (forkhead box O1): acts upstream of or within, IMP PMID:12488434
- Gli3 (GLI-Kruppel family member GLI3): acts upstream of or within, IGI with Ihh PMID:17191253
- Gm128 (predicted gene 128): involved in, IMP PMID:22133874; IBA; IEA; ISO
- Gnl3 (guanine nucleotide binding protein nucleolar 3): involved in, ISS; ISO; IEA
- Grpr (gastrin releasing peptide receptor): acts upstream of or within, IMP (occurs in intestinal villus) PMID:11960700
- Gucy2c (guanylate cyclase 2c): acts upstream of or within, IGI with Apc (occurs in intestine) PMID:17681179
- Hhex (hematopoietically expressed homeobox): acts upstream of or within, IMP (occurs in foregut diverticulum endoderm; regulates cell population proliferation) PMID:14736744
- Hif1a (hypoxia inducible factor 1, alpha subunit): acts upstream of or within, IMP PMID:17437992
- Hoxd13 (homeobox D13): acts upstream of or within, IMP (occurs in limb; regulates cell population proliferation) PMID:11850178
- Il6 (interleukin 6): acts upstream of or within, IGI with Apc (occurs in intestine) PMID:18056981
- Jag1 (jagged 1): acts upstream of or within, IGI with Rbpj (regulates cell population proliferation) PMID:25406395 | involved in, ISO; IEA
- Jag2 (jagged 2): involved in, IEA; ISO; ISS PMID:10383933
- Jarid2 (jumonji and AT-rich interaction domain containing 2): acts upstream of or within, IMP (regulates cell population proliferation) PMID:11301191
- Jtb (jumping translocation breakpoint): involved in, IMP PMID:17369841
- Kcnh1 (potassium voltage-gated channel, subfamily H (eag-related), member 1): involved in, ISS; ISO
- Kctd11 (potassium channel tetramerisation domain containing 11): acts upstream of or within, IDA PMID:12186855
- Klf4 (Kruppel-like transcription factor 4 (gut)): acts upstream of or within, IGI with Apc (occurs in intestine) PMID:17671182
- Ksr1 (kinase suppressor of ras 1): involved in, IMP PMID:12874031
- Lama5 (laminin, alpha 5): acts upstream of or within, IMP (occurs in lower jaw molar epithelium; regulates cell population proliferation) PMID:16365040
- Lgr5 (leucine rich repeat containing G protein coupled receptor 5): acts upstream of or within, IGI with Notch1 PMID:25535395
- Lhx5 (LIM homeobox protein 5): acts upstream of or within, IMP (occurs in hippocampus; regulates cell population proliferation) PMID:10325223
- Lrp6 (low density lipoprotein receptor-related protein 6): acts upstream of or within, IMP (occurs in lower jaw molar dental lamina; regulates cell population proliferation) PMID:591875
- Mafg (Maf bZIP transcription factor G): acts upstream of or within, IMP PMID:9679061
- Mbd2 (methyl-CpG binding domain protein 2): acts upstream of or within, IGI with Apc (occurs in small intestine) PMID:18644872
- Mecom (MDS1 and EVI1 complex locus): acts upstream of or within, IMP (regulates cell population proliferation) PMID:15889140
- Mif (macrophage migration inhibitory factor (glycosylation-inhibiting factor)): acts upstream of or within, IMP PMID:12878730
- Mitf (melanogenesis associated transcription factor): acts upstream of or within, IDA PMID:12235125
- Mmp7 (matrix metallopeptidase 7): acts upstream of or within, IGI with Apc (occurs in intestine) PMID:9037065
- Myd88 (myeloid differentiation primary response gene 88): acts upstream of or within, IGI with Apc (occurs in intestine) PMID:17615359
- Mzb1 (marginal zone B and B1 cell-specific protein 1): involved in, IMP PMID:21093319
- Nf1 (neurofibromin 1): acts upstream of or within, IGI with Csf2 (regulates cell population proliferation) PMID:10678181
- Nf2 (neurofibromin 2): acts upstream of or within, IMP PMID:12695331
- Nfkbia (nuclear factor of kappa light polypeptide gene enhancer in B cells inhibitor, alpha): acts upstream of or within, IDA PMID:11799106
- Nkx2-3 (NK2 homeobox 3): acts upstream of or within, IMP (occurs in intestinal villus; regulates cell population proliferation) PMID:10207146
- Nos2 (nitric oxide synthase 2, inducible): acts upstream of or within, IGI with Apc (occurs in intestine) PMID:11606502; IGI with Apc (occurs in small intestine) PMID:11731407
- Notch1 (notch 1): acts upstream of or within, IGI with Lgr5 (regulates cell population proliferation) PMID:25535395 | involved in, ISO; IEA
- Nr5a2 (nuclear receptor subfamily 5, group A, member 2): acts upstream of or within, IGI with Apc (occurs in intestine) PMID:15684064
- Pbx1 (pre B cell leukemia homeobox 1): acts upstream of or within, IMP (occurs in rib; regulates cell population proliferation) PMID:11566859
- Pds5b (PDS5 cohesin associated factor B): acts upstream of or within, ISO
- Pdx1 (pancreatic and duodenal homeobox 1): acts upstream of or within, IDA PMID:12488434
- Pf4 (platelet factor 4): involved in, ISS
- Pias1 (protein inhibitor of activated STAT 1): involved in, IMP PMID:22406621
- Pin1 (peptidyl-prolyl cis/trans isomerase, NIMA-interacting 1): acts upstream of or within, IMP (occurs in primordial germ cell of trunk mesenchyme; regulates cell population proliferation) PMID:12810604; IMP (occurs in primordial germ cell of gonad; regulates cell population proliferation) PMID:12810604; IMP (occurs in germ cell of ovary; regulates cell population proliferation) PMID:12810604
- Pitx2 (paired-like homeodomain transcription factor 2): acts upstream of or within, IMP PMID:12464179
- Pla2g4a (phospholipase A2, group IVA (cytosolic, calcium-dependent)): acts upstream of or within, IGI with Apc (occurs in intestine) PMID:10969066
- Plau (plasminogen activator, urokinase): acts upstream of or within, IGI with Apc (occurs in intestine) PMID:17893885
- Plcd1 (phospholipase C, delta 1): acts upstream of or within, IGI with Plcd3 (occurs in extraembryonic component) PMID:16314520
- Plcd3 (phospholipase C, delta 3): acts upstream of or within, IGI with Plcd1 (occurs in extraembryonic component) PMID:16314520
- Ppard (peroxisome proliferator activator receptor delta): acts upstream of or within, IMP (regulates cell population proliferation) PMID:10866668; IGI with Apc (occurs in intestine) PMID:15380519
- Prdm1 (PR domain containing 1, with ZNF domain): acts upstream of or within, IMP PMID:24821700
- Prg4 (proteoglycan 4 (megakaryocyte stimulating factor, articular superficial zone protein)): acts upstream of or within, IMP PMID:15719068
- Ptch1 (patched 1): acts upstream of or within, IMP (occurs in metanephros) PMID:19809516
- Ptger2 (prostaglandin E receptor 2 (subtype EP2)): acts upstream of or within, IGI with Apc (occurs in intestine) PMID:11533709
- Ptgs1 (prostaglandin-endoperoxide synthase 1): acts upstream of or within, IGI with Apc (occurs in intestine) PMID:10987272
- Ptgs2 (prostaglandin-endoperoxide synthase 2): acts upstream of or within, IGI with Apc (occurs in intestine) PMID:10783317; IGI with Apc (occurs in intestine) PMID:10987272; IGI with Apc (occurs in intestine) PMID:11245490; IGI with Apc (occurs in intestine) PMID:11809702; 2 more
- Ptk2 (PTK2 protein tyrosine kinase 2): involved in, ISS; ISO
- Rbpj (recombination signal binding protein for immunoglobulin kappa J region): acts upstream of or within, IGI with Jag1 (regulates cell population proliferation) PMID:25406395
- Riox2 (ribosomal oxygenase 2): acts upstream of or within, ISO PMID:12091391
- Rpa3 (replication protein A3): acts upstream of or within, IMP PMID:21482754
- Sat1 (spermidine/spermine N1-acetyl transferase 1): acts upstream of or within, IGI with Apc (occurs in intestine) PMID:15958588; IGI with Apc (occurs in intestine) PMID:17371273
- Serpine1 (serine (or cysteine) peptidase inhibitor, clade E, member 1): acts upstream of or within, IGI with Apc (occurs in intestine) PMID:18258607
- Sfrp2 (secreted frizzled-related protein 2): acts upstream of or within, IMP PMID:18729207
- Shc1 (src homology 2 domain-containing transforming protein C1): acts upstream of or within, IMP PMID:23846654
- Shh (sonic hedgehog signaling molecule): acts upstream of or within, IDA (occurs in optic disc; regulates cell population proliferation) PMID:12756179
- Six3 (sine oculis-related homeobox 3): involved in, IMP PMID:18775421
- Slc7a11 (solute carrier family 7 (cationic amino acid transporter, y+ system), member 11): acts upstream of or within, IMP PMID:16037214; IMP PMID:17035536; IMP PMID:17963724
- Smad4 (SMAD family member 4): acts upstream of or within, IGI with Apc (occurs in intestine) PMID:10708962; IMP (occurs in intestine) PMID:10708962; IGI with Apc (occurs in intestine) PMID:11809702; IGI with Psph (occurs in intestine) PMID:11809702; 1 more
- Smim22 (small integral membrane protein 22): involved in, IBA; ISO
- Sox9 (SRY (sex determining region Y)-box 9): acts upstream of or within, IMP (occurs in hair outer root sheath) PMID:16085486
- Sparc (secreted acidic cysteine rich glycoprotein): acts upstream of or within, IGI with Apc (occurs in intestine) PMID:17299058
- Stat6 (signal transducer and activator of transcription 6): acts upstream of or within, IDA (occurs in bone marrow; regulates cell population proliferation) PMID:12093868 | involved in, IBA
- Tal1 (T cell acute lymphocytic leukemia 1): acts upstream of or within, IMP (regulates cell population proliferation) PMID:20194619
- Tbx19 (T-box 19): acts upstream of or within, IMP (occurs in future neurohypophysis) PMID:11447259
- Tbx3 (T-box 3): acts upstream of or within, IMP (occurs in outflow tract) PMID:17460765; IMP (occurs in atrioventricular canal) PMID:17460765
- Tcf7 (transcription factor 7, T cell specific): acts upstream of or within, IDA PMID:12235125
- Tead1 (TEA domain family member 1): acts upstream of or within, IGI with Yap1 PMID:19004856
- Terc (telomerase RNA component): acts upstream of or within, IGI with Apc (occurs in intestine) PMID:11381263
- Tgfb1 (transforming growth factor, beta 1): acts upstream of or within, IDA PMID:11799106 | involved in, IBA
- Tgfb2 (transforming growth factor, beta 2): involved in, ISS; IBA; IEA; ISO
- Tgfbr2 (transforming growth factor, beta receptor II): acts upstream of or within, IMP (occurs in palatal shelf mesenchyme; regulates cell population proliferation) PMID:12975342; IMP (occurs in diencephalon dura mater; regulates cell population proliferation) PMID:12975342; IMP (occurs in telencephalon dura mater; regulates cell population proliferation) PMID:12975342; IMP (occurs in hindbrain dura mater; regulates cell population proliferation) PMID:12975342; 3 more
- Tnf (tumor necrosis factor): acts upstream of or within, IDA PMID:11799106 | involved in, ISO
- Tnfrsf9 (tumor necrosis factor receptor superfamily, member 9): acts upstream of or within, IDA (regulates cell population proliferation) PMID:8405064 | involved in, IBA
- Tnfsf9 (tumor necrosis factor (ligand) superfamily, member 9): acts upstream of or within, IDA (regulates cell population proliferation) PMID:8405064
- Topors (topoisomerase I binding, arginine/serine-rich): acts upstream of or within, IDA PMID:15735665
- Trnp1 (TMF1-regulated nuclear protein 1): involved in, IMP PMID:16792503; IEA
- Trp53 (transformation related protein 53): acts upstream of or within, IGI with Apc (occurs in intestine) PMID:10716720; IGI with Abl1 PMID:10805805; IMP PMID:12878730
- Txnip (thioredoxin interacting protein): involved in, ISO; IEA
- Usp17le (ubiquitin specific peptidase 17-like E): involved in, ISS
- Wnt7a (WNT family member 7A): acts upstream of or within, IMP (occurs in uterus; regulates cell population proliferation) PMID:15070830; IMP (occurs in myometrium) PMID:15070830
- Yap1 (yes-associated protein 1): acts upstream of or within, IGI with Tead2 PMID:19004856

Genes annotated directly: involved in, IBA (22):
- Gkn1 (gastrokine 1)
- Ecrg4 (ECRG4 augurin precursor)
- Tfap2e (transcription factor AP-2, epsilon)
- Bcl6b (B cell CLL/lymphoma 6, member B)
- Jun (Jun proto-oncogene, AP-1 transcription factor subunit)
- Tfap2a (transcription factor AP-2, alpha)
- Jund (jun D proto-oncogene, AP-1 transcription factor subunit)
- Junb (jun B proto-oncogene, AP-1 transcription factor subunit)
- Tgfb3 (transforming growth factor, beta 3)
- Bricd5 (BRICHOS domain containing 5)
- Gkn3 (gastrokine 3)
- Stat3 (signal transducer and activator of transcription 3)
- Stat2 (signal transducer and activator of transcription 2)
- Tfap2d (transcription factor AP-2, delta)
- Tfap2c (transcription factor AP-2, gamma)
- Stat5b (signal transducer and activator of transcription 5B)
- Ltk (leukocyte tyrosine kinase)
- Stat1 (signal transducer and activator of transcription 1)
- Tfap2b (transcription factor AP-2 beta)
- Gkn2 (gastrokine 2)
- Stat4 (signal transducer and activator of transcription 4)
- Stat5a (signal transducer and activator of transcription 5A)

Genes annotated directly: involved in, ISO (12):
Bex4, Bex6, Cd81, Creb3, Esrra, Fas, Igf1, Il4ra, Nr3c1, Nr3c2, Rbbp9, Rln1

Genes annotated directly: involved in, IEA (23):
- Adgrg1 (adhesion G protein-coupled receptor G1)
- Arg1 (arginase, liver)
- Atg13 (autophagy related 13)
- Cdk6 (cyclin dependent kinase 6)
- Col18a1 (collagen, type XVIII, alpha 1)
- Dnaja3 (DnaJ heat shock protein family (Hsp40) member A3)
- Erbb2 (erb-b2 receptor tyrosine kinase 2)
- Esr1 (estrogen receptor 1 (alpha))
- Fgfrl1 (fibroblast growth factor receptor-like 1)
- Insm1 (insulinoma-associated 1)
- Itgb1 (integrin beta 1 (fibronectin receptor beta))
- Kit (Kit proto-oncogene receptor tyrosine kinase)
- Mdm4 (MDM4 regulator of p53)
- Nacc1 (nucleus accumbens associated 1, BEN and BTB (POZ) domain containing)
- Nacc2 (nucleus accumbens associated 2, BEN and BTB (POZ) domain containing)
- Ngfr (nerve growth factor receptor (TNFR superfamily, member 16))
- Nkx3-1 (NK3 homeobox 1)
- Npm1 (nucleophosmin 1)
- Pid1 (phosphotyrosine interaction domain containing 1)
- S100a11 (S100 calcium binding protein A11)
- Sav1 (salvador family WW domain containing 1)
- Tial1 (Tia1 cytotoxic granule-associated RNA binding protein-like 1)
- Tnfaip3 (tumor necrosis factor, alpha-induced protein 3)

Genes annotated directly: involved in, IEA; ISO (10):
Dvl2, Sos1, Pkd2, Avpr1b, Erbb3, Bmpr2, Jup, Hras, Sirt1, Inha

Genes annotated directly: involved in, ISS; IEA; ISO (14):
Eid2, Cxcl10, Clu, Trappc14, Meak7, Cxcl9, Rnf126, Hp1bp3, Tmigd1, Fes, Ghrl, Sqle, Ier5, Birc7

Shown not to apply (1):
Atf5

Complexes and other annotated entities (1):
- EMILIN-1 complex: involved in, IMP PMID:21949412
